Organism: Homo sapiens
Source: Gene Ontology annotations
Aspect: biological process
Evidence codes: IBA biological aspect of ancestor; IDA direct assay; IEA electronic annotation; IEP expression pattern; IMP mutant phenotype; ISS sequence or structural similarity; TAS traceable author statement

Genes annotated directly (27):
- ADAM10 (ADAM metallopeptidase domain 10): involved in, IDA PMID:11831872
- ADAM9 (ADAM metallopeptidase domain 9): involved in, IDA PMID:11831872
- ADAMTS13 (ADAM metallopeptidase with thrombospondin type 1 motif 13): involved in, IEA
- ADIPOQ (adiponectin, C1Q and collagen domain containing): involved in, IDA PMID:10604883
- AFF3 (ALF transcription elongation factor 3): involved in, IMP PMID:20444755
- CASP3 (caspase 3): involved in, TAS PMID:10521396
- CASP8 (caspase 8): involved in, IMP PMID:10521396
- CHI3L1 (chitinase 3 like 1): involved in, IEP PMID:16234240
- CXCL16 (C-X-C motif chemokine ligand 16): involved in, IDA PMID:18373975; IEA
- GCH1 (GTP cyclohydrolase 1): involved in, IDA PMID:9445252
- IGBP1 (immunoglobulin binding protein 1): involved in, IMP PMID:17438131
- JAK2 (Janus kinase 2): involved in, IDA PMID:8609418
- MAP2K7 (mitogen-activated protein kinase kinase 7): involved in, IDA PMID:9535930
- MAP4K3 (mitogen-activated protein kinase kinase kinase kinase 3): involved in, IDA PMID:9275185
- MIR142 (microRNA 142): involved in, ISS (occurs in cerebellum; happens during neuroinflammatory response; occurs in glial cell) PMID:28100738
- NMNAT3 (nicotinamide nucleotide adenylyltransferase 3): involved in, IEA
- NUB1 (negative regulator of ubiquitin like proteins 1): involved in, IEP PMID:16707496
- RIPK1 (receptor interacting serine/threonine kinase 1): involved in, IMP PMID:10521396
- SELE (selectin E): involved in, TAS PMID:18029551
- SLC22A5 (solute carrier family 22 member 5): involved in, IDA (occurs in apical plasma membrane; occurs in colon epithelial cell) PMID:20722056
- SMPD1 (sphingomyelin phosphodiesterase 1): involved in, IDA PMID:20807762
- SPHK1 (sphingosine kinase 1): involved in, IDA PMID:23935096
- TNFRSF11A (TNF receptor superfamily member 11a): involved in, IEA; ISS PMID:19940926
- TRIM32 (tripartite motif containing 32): involved in, ISS; IEA
- TUBA1A (tubulin alpha 1a): involved in, IEA
- UBD (ubiquitin like modifier D): involved in, IEP PMID:17889673; IEA; IBA
- YTHDC2 (YTH N6-methyladenosine RNA binding protein C2): involved in, IDA PMID:21559518

Further genes annotated to more specific terms (131):
- CXCL8 (C-X-C motif chemokine ligand 8)
- TNFRSF1B (TNF receptor superfamily member 1B)
- TRADD (TNFRSF1A associated via death domain)
- HYAL2 (hyaluronidase 2)
- CAMP (cathelicidin antimicrobial peptide)
- COL1A1 (collagen type I alpha 1 chain)
- GATA3 (GATA binding protein 3)
- FCAR (Fc alpha receptor)
- TNF
- NR2C2 (nuclear receptor subfamily 2 group C member 2)
- TRAF1 (TNF receptor associated factor 1)
- GPER1 (G protein-coupled estrogen receptor 1)
- ZFP36 (ZFP36 zinc finger CCCH-type)
- CCL3 (C-C motif chemokine ligand 3)
- ADAMTS12 (ADAM metallopeptidase with thrombospondin type 1 motif 12)
- MIR31 (microRNA 31)
- HES1 (hes family bHLH transcription factor 1)
- TNFRSF18 (TNF receptor superfamily member 18)
- LIMS1 (LIM zinc finger domain containing 1)
- GBP1 (guanylate binding protein 1)
- TNFRSF13C (TNF receptor superfamily member 13C)
- IKBKB (inhibitor of nuclear factor kappa B kinase subunit beta)
- CACTIN (cactin, spliceosome C complex subunit)
- PLVAP (plasmalemma vesicle associated protein)
- TNFSF18 (TNF superfamily member 18)
- YBX3 (Y-box binding protein 3)
- DCSTAMP (dendrocyte expressed seven transmembrane protein)
- KAT2A (lysine acetyltransferase 2A)
- HMHB1 (histocompatibility minor HB-1)
- MIR20B (microRNA 20b)
- TXNDC17 (thioredoxin domain containing 17)
- BRCA1 (BRCA1 DNA repair associated)
- CRHBP (corticotropin releasing hormone binding protein)
- TANK (TRAF family member associated NFKB activator)
- TNFRSF21 (TNF receptor superfamily member 21)
- PCK2 (phosphoenolpyruvate carboxykinase 2, mitochondrial)
- GSDME (gasdermin E)
- CCL5 (C-C motif chemokine ligand 5)
- TNFRSF25 (TNF receptor superfamily member 25)
- DAB2IP (DAB2 interacting protein)
- COMMD7 (COMM domain containing 7)
- RRAGA (Ras related GTP binding A)
- FOS (Fos proto-oncogene, AP-1 transcription factor subunit)
- ARHGEF2 (Rho/Rac guanine nucleotide exchange factor 2)
- VCAM1 (vascular cell adhesion molecule 1)
- EDA2R (ectodysplasin A2 receptor)
- CD58 (CD58 molecule)
- OCSTAMP (osteoclast stimulatory transmembrane protein)
- MIR181B1 (microRNA 181b-1)
- ST18 (ST18 C2H2C-type zinc finger transcription factor)
- ANKRD1 (ankyrin repeat domain 1)
- TNFSF11 (TNF superfamily member 11)
- LCN2 (lipocalin 2)
- BAG4 (BAG cochaperone 4)
- BIRC3 (baculoviral IAP repeat containing 3)
- ASAH1 (N-acylsphingosine amidohydrolase 1)
- ACTN4 (actinin alpha 4)
- SMPD4 (sphingomyelin phosphodiesterase 4)
- SIRT1 (sirtuin 1)
- PTK2B (protein tyrosine kinase 2 beta)
- KLF2 (KLF transcription factor 2)
- SFRP1 (secreted frizzled related protein 1)
- ZC3H12A (zinc finger CCCH-type containing 12A)
- ERBIN (erbb2 interacting protein)
- POSTN (periostin)
- TIFA (TRAF interacting protein with forkhead associated domain)
- EIF5A (eukaryotic translation initiation factor 5A)
- NSMAF (neutral sphingomyelinase activation associated factor)
- CCL2 (C-C motif chemokine ligand 2)
- MIR34A (microRNA 34a)
- NFE2L2 (NFE2 like bZIP transcription factor 2)
- PRPF8 (pre-mRNA processing factor 8)
- TP53 (tumor protein p53)
- TRAF5 (TNF receptor associated factor 5)
- TRAF3 (TNF receptor associated factor 3)
- CALCA (calcitonin related polypeptide alpha)
- NKX3-1 (NK3 homeobox 1)
- ACOD1 (aconitate decarboxylase 1)
- TNFRSF17 (TNF receptor superfamily member 17)
- NR1D1 (nuclear receptor subfamily 1 group D member 1)
- STAT1 (signal transducer and activator of transcription 1)
- HYAL1 (hyaluronidase 1)
- NFKB1 (nuclear factor kappa B subunit 1)
- ADAMTS7 (ADAM metallopeptidase with thrombospondin type 1 motif 7)
- IL18BP (interleukin 18 binding protein)
- FOXO3 (forkhead box O3)
- AIM2 (absent in melanoma 2)
- MAP3K7 (mitogen-activated protein kinase kinase kinase 7)
- CYBA (cytochrome b-245 alpha chain)
- CLDN1 (claudin 1)
- MIR766 (microRNA 766)
- BIRC2 (baculoviral IAP repeat containing 2)
- CRIPTO (cripto, EGF-CFC family member)
- TNFRSF19 (TNF receptor superfamily member 19)
- THBS1 (thrombospondin 1)
- PID1 (phosphotyrosine interaction domain containing 1)
- GBA1 (glucosylceramidase beta 1)
- ASS1 (argininosuccinate synthase 1)
- MIR30C2 (microRNA 30c-2)
- GBP3 (guanylate binding protein 3)
- INPP5K (inositol polyphosphate-5-phosphatase K)
- EDN1 (endothelin 1)
- TNFRSF4 (TNF receptor superfamily member 4)
- ZFP36L2 (ZFP36 like 2 zinc finger CCCH-type)
- ZNF268 (zinc finger protein 268)
- FOXP1 (forkhead box P1)
- HYAL3 (hyaluronidase 3)
- TRAF2 (TNF receptor associated factor 2)
- TNFRSF14 (TNF receptor superfamily member 14)
- CFL1 (cofilin 1)
- ILK (integrin linked kinase)
- TMSB4X (thymosin beta 4 X-linked)
- GBP2 (guanylate binding protein 2)
- HAS2 (hyaluronan synthase 2)
- CIB1 (calcium and integrin binding 1)
- TRAF6 (TNF receptor associated factor 6)
- CD70 (CD70 molecule)
- NPNT (nephronectin)
- AKAP12 (A-kinase anchoring protein 12)
- PYCARD (PYD and CARD domain containing)
- TNFRSF1A (TNF receptor superfamily member 1A)
- ZFAND6 (zinc finger AN1-type containing 6)
- FAS (Fas cell surface death receptor)
- ZFP36L1 (ZFP36 like 1 zinc finger CCCH-type)
- NFKBIA (NFKB inhibitor alpha)
- TNFSF13B (TNF superfamily member 13b)
- RELA (RELA proto-oncogene, NF-kB subunit)
- CARD14 (caspase recruitment domain family member 14)
- SNRNP70 (small nuclear ribonucleoprotein U1 subunit 70)
- TRAF3IP2 (TRAF3 interacting protein 2)
- CHUK (component of inhibitor of nuclear factor kappa B kinase complex)

GO term: response to tumor necrosis factor
Any process that results in a change in state or activity of a cell or an organism (in terms of movement, secretion, enzyme production, gene expression, etc.) as a result of a tumor necrosis factor stimulus.
Identifier: GO:0034612
Synonyms: response to TNF
Parent terms: is a response to cytokine
Child terms with annotated genes: cellular response to tumor necrosis factor (136)
